Transcription factor: POU4F3 (POU class 4 homeobox 3)
Species: Homo sapiens
Database: ChEA3 tissue library, lymphatic
Content: genes co-expressed with the factor in samples of this tissue

Co-expressed genes (300):
RP5-884C9.3 RP3-336K20__B.2 ATP5MFP1 KB-1572G7.4 ZNF317P1 ATP5MC1P7 MRPL22P1 RP11-375A20.1 KRTAP15-1 MRPS21P9 RP4-581F12.1 RP11-214K3.5 H2BC16P OR51H1 IGKV1OR2-118 RP11-142I2.1 RP11-146F11.4 SELENOV CTC-788C1.2 OR5AN1 FXYD6P2 RP11-186O14.7 TRAJ50 RP11-526K21.2 AC079354.6
IGKV1OR22-5 RP11-215H18.5 RP11-1180F24.3 CTB-47B11.1 RP11-101P17.14 RP11-738O11.12 RP11-247I13.6 RP3-354N19.1 ARL5AP3 MTCO2P9 RP11-513D4.3 AP000580.1 MTND5P6 OR7E2P IGLVI-20 MTND2P4 RP11-130N24.2 OR2P1P RP11-536L3.4 ALG1L7P SMIM11P1 ALG3P1 GPA33 MRPS36P4 KRTAP4-12
MTND2P20 RPS2P41 AC068724.1 MTND5P23 RP11-322A17.1 COX6CP13 KRTAP10-6 RP5-874C20.7 NOTCH2P1 RP11-632K21.6 BET1P1 RFKP1 AC004987.9 RP11-470B22.1 CRYZP2 SNPH CTB-152G17.4 CTC-559E9.9 OR52E2 THEM7P AC079741.2 RP11-466C23.5 RP11-697E2.9 MAGOH2P RP11-87O11.1
PSMD8P1 DPPA5P1 RP11-25D10.2 HPCAL4 SDHCP2 RP1-302D9.5 CYCSP34 DGAT2L7P CYP2A7P1 GPR139 RAC1P3 TRAJ25 OTX2 IGKV2D-18 RP4-581O6.1 EDAR RCC2P3 RP13-150K15.1 CT45A11P CTA-331F8.1 TPST2P1 UBA52P5 RP11-195C7.2 IGLV9-49 RP11-1149M3.2
RPS12P21 SNRPEP9 NELL2 FGF19 NXPE2 RP11-71H17.1 OR10P1 RP11-420B22.2 ZNF541 AC114783.1 RP11-155G14.5 RPLP2 RP11-345I18.1 RP11-417J1.3 DUSP4 TPRG1L RP11-520P18.1 RP11-1003J3.1 AC079807.3 IGLC4 RP11-345P4.11 RP11-639E23.1 RCC2P1 XXBAC-B33L19.10 RP11-89B16.2
RPS3AP32 CMTM8 RPSAP14 CBX3P4 RP11-212J19.1 CH507-145C22.2 RP11-719N22.1 RP11-261B23.2 TXNDC2 SERPINB2 RP11-692E14.1 RHBDF1P1 AURKAP1 RP6-29D12.2 AC124944.4 UBTFL3 AC012075.1 A3GALT2 RP4-583P15.14 FRS3 RP11-229C3.4 CTA-963H5.5 NDUFB10P1 RPS12 SETP17
AC073135.2 RP1-149A16.16 UBALD2 AC024060.1 TRAV23DV6 TRAV38-1 RP11-429O2.1 RPS25 RP11-960H2.1 HSP90B2P RP11-432M24.4 RP11-98D18.7 HMGN2P31 IGKV1OR2-108 CYCSP20 FBL NUP210P1 OR7E25P DEFB112 JOSD1 TRAV41 OR6N2 FAM107B GPR32 TRAV8-4
SPATA31E2P DNAJC19P1 TRAV10 IRGC ELOCP21 ABHD17AP9 LHB TRAV29DV5 IGLCOR22-2 IGKV1OR1-1 CTD-2007H13.1 KRTAP10-3 SNRPCP1 RFPL2 OTOP2 RARRES2P3 RPL35AP OR6D1P DPEP2 VTA1P1 SRM IGKV1OR2-1 CDC25B FAM47DP RP11-19P22.7
HABP4 ANKRD37 MEP1B OR1F2P AC017079.3 SELL SMIM45 RP11-408E5.6 SLC2A4RG CSNK1E ASXL1 KRTAP10-4 RP11-792A8.1 AC139712.2 SPANXN1 GLUD1P9 ARRDC2 RPL22P19 TPT1 PPP6R2P1 RGCC MRGPRX3 LARP1 TRAV19 CFAP53P1
NCR3LG1 DNAJC21 RP11-75A9.1 ACTRT1 KRTAP13-1 G0S2 TRAV25 AMIGO1 TRAV12-3 POLRMTP1 RP11-483E23.4 ZAR1 MRPS18AP1 TAFA1 RP11-325E14.2 ABC9-43961700F1.1 OR51N1P OR4K8P BEX5 RP11-332P22.2 KRTAP10-2 CTC-436P18.5 SNX9 ZC3H7A UPP1
TRAJ16 DUXAP1 AC004556.1 FAM50A NEPNP CAPN2 RP11-98P2.1 SLC25A28 KRT127P PITPNC1 PGBD4P1 SPANXA1 SPANXA2 CKBP1 STX2 MTND4P1 RPS26P43 TAS2R62P KRT18P2 RSAD1 RP11-361M4.1 OR4A6P RP13-34L8.8 GAL CDKN1B
EMD R3HDM4 RP5-1128N12.2 ANKRD33 IGKV1-6 TSPAN17 RP11-351N4.4 SPATA31D2P TRADD TRIM75 YTHDF1 HSPB1P2 CTC-471J1.10 ENO2 IQCF4P PPTC7 RP11-15E1.4 CHCHD2P5 AC092159.1 TRIM51JP RP11-702C7.2 EIF4EP1 PLK3 TTC29 C11orf68
